Organism: Xenopus laevis
Source: Alliance of Genome Resources disease annotations
Evidence codes: IEA electronic annotation

Associated genes (1):
- gfi1b.L (growth factor independent 1B transcription repressor L homeolog): marker via orthology, IEA based on GFI1B (Hsa)

Disease: erythroleukemia
An acute erythroid leukemia characterized by the presence of at least 50% erythroid precursors and at least 20% myeloblasts in the bone marrow.
Identifier: DOID:0080916
Synonyms: Acute Erythroblastic Leukemia; acute erythroblastic leukemias; acute myeloid leukemia, M6; Di Guglielmo's Disease; Di Guglielmo Disease; Di Guglielmos Disease
Parent terms: is a myeloid neoplasm; is a acute erythroid leukemia
